# CAUGUGA

Organism: Mus musculus
Source: miEAA, miRBase Seed family mature

microRNAs (1):
mmu-miR-6902-3p
